# glycerone kinase activity

Organism: Candida albicans SC5314
Source: Gene Ontology annotations
Aspect: molecular function
Evidence codes: IBA biological aspect of ancestor

Catalysis of the reaction: ATP + glycerone = ADP + glycerone phosphate + 2 H+.

Genes annotated directly (1):
- DAK2 (dihydroxyacetone kinase): enables, IBA

Identifier: GO:0004371
Parent terms: is a kinase activity; is a phosphotransferase activity, alcohol group as acceptor
